Organism: Homo sapiens
Source: Gene Ontology annotations
Aspect: biological process
Evidence codes: IEA electronic annotation

Genes annotated directly (3):
- TKT (transketolase): involved in, IEA
- TALDO1 (transaldolase 1): involved in, IEA
- TPI1 (triosephosphate isomerase 1): involved in, IEA

Further genes annotated to more specific terms (6):
PCK1, RPE, RPEL1, RPIA, SHPK, SLC25A10

GO term: glyceraldehyde-3-phosphate metabolic process
The chemical reactions and pathways involving glyceraldehyde-3-phosphate, an important intermediate in glycolysis.
Identifier: GO:0019682
Synonyms: glyceraldehyde 3-phosphate metabolic process; glyceraldehyde 3-phosphate metabolism; glyceraldehyde-3-phosphate metabolism
Parent terms: is a aldehyde metabolic process; is a organophosphate metabolic process; is a carbohydrate derivative metabolic process
Child terms with annotated genes: pentose-phosphate shunt, non-oxidative branch (6); glyceraldehyde-3-phosphate biosynthetic process (4)
